# response to oxygen levels

Organism: Homo sapiens
Source: Harmonizome dataset GO Biological Process Annotations 2015
Set type: biological process

Any process that results in a change in state or activity of a cell or an organism (in terms of movement, secretion, enzyme production, gene expression, etc.) as a result of a stimulus reflecting the presence, absence, or concentration of oxygen. (Gene Ontology, GO_0070482)

Genes (259):
HSD11B2 SMAD3 CDKN1A GATA6 UBE2B UBB MDM2 RPS27A UTS2 TLR2 HMOX1 SLC2A4 EDNRA PSEN2 NOX1 FOXO1 ADAM17 EPO VEGFA USF1 EGLN3 ACSL6 ADIPOQ NPEPPS HIPK2
DRD2 CXCR4 COL1A1 BDNF KCNK3 LTA ANGPTL4 GNGT1 PLAT NOL3 SOD2 RAF1 NOX4 MTOR TNF GNB1 TERT EGR1 ANGPT2 MT3 IRAK1 TSC2 STC1 TH EGLN1
UBE2D3 UBA52 SLC29A1 SFRP1 LPAR1 CHRNA4 CREBBP ALDH3A1 NCF2 BIRC2 ARNT2 PTK2B CDK4 CASP1 AJUBA WTIP CLCA1 PICK1 BMP2 DPP4 LONP1 IREB2 CYP1A1 MECP2 RYR2
ATP1B1 EDN1 ELOC PAK1 CYB5R4 LEP NPPA SLC9A1 ASCL2 CD24 HP1BP3 THBS1 EGLN2 ANGPT4 CRYAB UBQLN1 P2RX3 ITPR2 VHL VCAM1 MYOD1 SLC2A8 UCP3 PTGS2 STC2
UBE2D2 MMP14 FAS SMAD4 STAT5B RBX1 AKT1 TGFB3 ANG BMP7 EP300 TGFB2 ITGA2 CITED2 SERPINA1 ELOB MDM4 HIF3A SMAD9 P4HB RGCC MGARP AHCY LOXL2 PLOD2
RORA LMNA ATM FNDC1 UCK2 APOLD1 BECN1 ICAM1 CLDN3 PLOD1 NRF1 SDC2 CCNB1 ARNT EPAS1 PINK1 BNIP3 NF1 HIF1AN CPEB2 VASN CAT DDIT4 NR4A2 PTGIS
ERCC2 ETS1 ADA NOS1 PLAU CPEB4 HMOX2 LIMD1 SFTPC SIRT1 TRPC6 UCP2 SLC11A2 CDKN1B PKLR KCNMA1 CAMK2D TACC3 PGF ALAS2 P2RX2 BAD E2F1 PML ATG7
UBC ACAA2 PPARA HSP90B1 CRP OPRD1 ALDOC PDGFB BCL2 SUV39H2 AGTRAP PPARGC1A CPEB1 MTHFR TGFBR3 HIGD1A HYOU1 ABAT CCL2 NOS2 UCN3 MYOCD ITPR1 PRKAA1 TWIST1
ADM CUL2 SOD3 SRF PPARD SLC6A4 AQP1 SUV39H1 UBE2D1 CHRNB2 CA9 PPARG TNFRSF1A CXCL12 CD38 PMAIP1 ACTN4 RYR1 ERCC3 HIF1A UCN2 SRC PDGFRB SCAP PDPN
SIRT2 TBL2 FUNDC1 ANKRD1 TRH OXTR CAV1 FABP1 S100B ADORA1 TXN2 TEK TGFB1 ALKBH5 FMN2 MMP2 NKX3-1 CAPN2 TP53 CRHR1 PRKCE RAMP2 NDRG1 PDLIM1 PDGFA
MB SCFD1 KCND2 NPPC FAM162A KCNA5 ADAM8 CIAO3 CCN2

Link: http://amigo.geneontology.org/amigo/term/GO:0070482
